Organism: Homo sapiens
Source: miEAA, miRTarBase mature

microRNAs (38):
hsa-miR-3941, hsa-miR-6849-3p, hsa-miR-129-5p, hsa-miR-6749-3p, hsa-miR-7703, hsa-miR-661, hsa-miR-4486, hsa-miR-199a-5p, hsa-miR-335-5p, hsa-miR-939-3p, hsa-miR-466, hsa-miR-4672, hsa-miR-3925-3p, hsa-miR-8485, hsa-miR-6729-5p, hsa-miR-766-3p, hsa-miR-4649-5p, hsa-miR-141-5p, hsa-miR-2115-5p, hsa-miR-148b-3p, hsa-miR-216b-3p, hsa-miR-6512-3p, hsa-miR-508-5p, hsa-miR-362-3p, hsa-miR-6720-5p,
hsa-miR-4691-5p, hsa-miR-3668, hsa-miR-6792-3p, hsa-miR-4521, hsa-miR-3171, hsa-miR-152-3p, hsa-miR-181a-5p, hsa-miR-1825, hsa-miR-148a-3p, hsa-miR-329-3p, hsa-miR-199b-5p, hsa-miR-603, hsa-miR-759

microRNA set: CHRFAM7A
